# MP_DECREASED_CIRCULATING_GROWTH_HORMONE_LEVEL

Organism: Mus musculus
Source: MSigDB 2026.2.Mm, Mammalian Phenotype Ontology

less than the expected blood concentration of the hormone that promotes body growth, fat mobilization, and inhibition of glucose utilization

Members (16):
Brs3, Pcsk1, Drd2, Rims2, Prop1, Serp1, Socs2, Igf1, Ghrhr, Hmx3, Mboat4, Fgf21, Pax6, Phf6, Jund, Lats1

Exact source: MP:0005120
